Gene list: calmodulin-dependent protein kinase activity
Species: Homo sapiens
Database: Harmonizome dataset GO Molecular Function Annotations 2023
Description: Catalysis of the reactions: ATP + a protein serine = ADP + protein serine phosphate; and ATP + a protein threonine = ADP + protein threonine phosphate. These reactions require the presence of calcium-bound calmodulin. (Gene Ontology, GO_0004683)
Link: http://amigo.geneontology.org/amigo/term/GO:0004683
Set type: molecular function
Association: gene-molecular function associations from curated gene annotations
Measurement: association by literature curation

Genes (24):
MAPKAPK3 MAPKAPK5 CAMK2G CAMK2B MKNK1 CAMK2A PHKA2 CAMK4 CAMK1 CAMKV CAMK1G PTK2B MAPKAPK2 MKNK2 PNCK EEF2K CAMK2D CAMKK1 CAMK1D PHKG2 MYLK2 PHKA1 DAPK1 MYLK3
